Gene list: Encounter for long-term (current) use of aspirin
Species: Homo sapiens
Database: Enrichr library PheWeb 2019
Set type: genes mapped to variants associated with a trait
Resource: http://pheweb.sph.umich.edu/

Genes (16):
- TKTL2 (transketolase like 2)
- KDM4C (lysine demethylase 4C)
- PTPN14 (protein tyrosine phosphatase non-receptor type 14)
- FZD3 (frizzled class receptor 3)
- GRID2 (glutamate ionotropic receptor delta type subunit 2)
- CEP97 (centrosomal protein 97)
- POM121L12 (POM121 transmembrane nucleoporin like 12)
- HTATIP2 (HIV-1 Tat interactive protein 2)
- LIMA1 (LIM domain and actin binding 1)
- ARHGEF11 (Rho guanine nucleotide exchange factor 11)
- LYPLAL1 (lysophospholipase like 1)
- EN1 (engrailed homeobox 1)
- LARP4 (La ribonucleoprotein 4)
- SHANK2 (SH3 and multiple ankyrin repeat domains 2)
- ETV3 (ETS variant transcription factor 3)
- ASIC1 (acid sensing ion channel subunit 1)
